PMC5364060-NIHMS808256-supplement-supp table1.xlsx-EG1 Pathways Down - Genes-p53 Pathway
Homo sapiens, Enrichr library Rummagene signatures

Study: PMC5364060
Set type: gene sets mined from supplementary tables of open-access papers
Resource: https://rummagene.com/

Labelled down (52):
- ABCC5 (ATP binding cassette subfamily C member 5)
- ANKRA2 (ankyrin repeat family A member 2)
- ATF3 (activating transcription factor 3)
- BTG2 (BTG anti-proliferation factor 2)
- CCNG1 (cyclin G1)
- CD82 (CD82 molecule)
- CDKN1A (cyclin dependent kinase inhibitor 1A)
- CTSD (cathepsin D)
- DDB2 (damage specific DNA binding protein 2)
- EI24 (EI24 autophagy associated transmembrane protein)
- EPHX1 (epoxide hydrolase 1)
- EPS8L2 (EPS8 signaling adaptor L2)
- FDXR (ferredoxin reductase)
- GADD45A (growth arrest and DNA damage inducible alpha)
- HMOX1 (heme oxygenase 1)
- HRAS (HRas proto-oncogene, GTPase)
- HSPA4L (heat shock protein family A (Hsp70) member 4 like)
- IER3 (immediate early response 3)
- IER5 (immediate early response 5)
- INHBB (inhibin subunit beta B)
- KLF4 (KLF transcription factor 4)
- KLK8 (kallikrein related peptidase 8)
- MDM2 (MDM2 proto-oncogene)
- NINJ1 (ninjurin 1)
- PCNA (proliferating cell nuclear antigen)
- PERP (p53 apoptosis effector related to PMP22)
- PLXNB2 (plexin B2)
- PMM1 (phosphomannomutase 1)
- POLH (DNA polymerase eta)
- PPM1D (protein phosphatase, Mg2+/Mn2+ dependent 1D)
- PROCR (protein C receptor)
- PTPN14 (protein tyrosine phosphatase non-receptor type 14)
- RAD9A (RAD9 checkpoint clamp component A)
- RAP2B (RAP2B, member of RAS oncogene family)
- RB1 (RB transcriptional corepressor 1)
- RPS27L (ribosomal protein S27 like)
- RRAD (RRAD, Ras related glycolysis inhibitor and calcium channel regulator)
- SAT1 (spermidine/spermine N1-acetyltransferase 1)
- SDC1 (syndecan 1)
- SERPINB5 (serpin family B member 5)
- SFN (stratifin)
- SLC7A11 (solute carrier family 7 member 11)
- STEAP3 (STEAP3 metalloreductase)
- TAX1BP3 (Tax1 binding protein 3)
- TGFA (transforming growth factor alpha)
- TM4SF1 (transmembrane 4 L six family member 1)
- TOB1 (transducer of ERBB2, 1)
- TRIAP1 (TP53 regulated inhibitor of apoptosis 1)
- UPP1 (uridine phosphorylase 1)
- XPC (XPC complex subunit, DNA damage recognition and repair factor)
- ZFP36L1 (ZFP36 like 1 zinc finger CCCH-type)
- ZMAT3 (zinc finger matrin-type 3)
